Organism: Xenopus laevis
Source: Alliance of Genome Resources disease annotations
Evidence codes: IEA electronic annotation

Associated genes (2):
- edar.L (ectodysplasin A receptor L homeolog): implicated via orthology, IEA based on EDAR (Hsa)
- edar.S (ectodysplasin A receptor S homeolog): implicated via orthology, IEA based on EDAR (Hsa)

Disease: ectodermal dysplasia 10A
A hypohidrotic ectodermal dysplasia that has material basis in heterozygous mutation in the EDAR gene on chromosome 2q13.
Identifier: DOID:0111663
Synonyms: anhidrotic ectodermal dysplasia 3; autosomal dominant ectodermal dysplasia-10A; autosomal dominant ectodermal dysplasia 10A, hypohidrotic/hair/tooth type; AUTOSOMAL DOMINANT HYPOHIDROTIC ECTODERMAL DYSPLASIA; AUTOSOMAL DOMINANT HYPOHIDROTIC ECTODERMAL DYSPLASIA SYNDROME; ECTD10A
Parent terms: is a autosomal dominant disease; is a hypohidrotic ectodermal dysplasia
